Ecto-5'-nucleotidase (CD73)
Therapeutic Target Database, clinical trial target

Gene: NT5E
Synonyms: NT5; CD73 antigen; 5'-nucleotidase; 5'-NT
Class: Phosphoric monoester hydrolase
EC number: EC 3.1.3.5
Function: Exhibits AMP-, NAD-, and NMN-nucleosidase activities. Hydrolyzes extracellular nucleotides into membrane permeable nucleosides.

Drugs by highest clinical status
Phase 2: TJ004309
Phase 1: Oleclumab (inhibitor); AB680; TJ4309; CPI-006; LY3475070; NZV930; GS-1423
Patented: PMID28870136-Compound-57 (inhibitor); PMID28870136-Compound-46 (inhibitor); PMID28870136-Compound-53 (inhibitor); PMID28870136-Compound-45 (inhibitor); PMID28870136-Compound-38 (inhibitor); PMID28870136-Compound-36 (inhibitor); PMID28870136-Compound-49 (inhibitor); PMID28870136-Compound-61 (inhibitor); PMID28870136-Compound-68 (inhibitor); PMID28870136-Compound-51 (inhibitor); PMID28870136-Compound-55 (inhibitor); PMID28870136-Compound-69 (inhibitor); PMID28870136-Compound-67 (inhibitor); PMID28870136-Compound-50 (inhibitor); PMID28870136-Compound-59 (inhibitor); PMID28870136-Compound-40 (inhibitor); PMID28870136-Compound-42 (inhibitor); PMID28870136-Compound-43 (inhibitor); PMID28870136-Compound-44 (inhibitor); PMID28870136-Compound-48 (inhibitor); PMID28870136-Compound-47 (inhibitor); PMID28870136-Compound-52 (inhibitor); PMID28870136-Compound-65 (inhibitor); PMID29166791-Compound-AMPCP (inhibitor); PMID28870136-Compound-64 (inhibitor); PMID28870136-Compound-60 (inhibitor); PMID28870136-Compound-41 (inhibitor); PMID28870136-Compound-39 (inhibitor); PMID28870136-Compound-56 (inhibitor); PMID28870136-Compound-54 (inhibitor); PMID28870136-Compound-58 (inhibitor); PMID28870136-Compound-37 (inhibitor); PMID28870136-Compound-62 (inhibitor); PMID28870136-Compound-63 (inhibitor)
Investigative: Acid blue 25 (inhibitor); PSB-0952 (inhibitor); alphabeta-methyleneADP (inhibitor); PSB-0963 (inhibitor); RB 2 (inhibitor)
